Relations of Homo sapiens ARHGEF1 in curated interaction databases, through Pathway Commons

ARHGEF1 interacts with ACTA1 (BioGRID) [PMID 35831314]; ACTG1 (IntAct) [PMID 19562802]; AHSA1 (BioGRID) [PMID 26693507]; ANG (IntAct) [PMID 28777577]; AP2S1 (BioGRID) [PMID 33961781]; AP3B1 (BioGRID) [PMID 35831314]; APEX1 (BioGRID) [PMID 28986522]; ARHGEF2 (BioGRID) [PMID 35831314]; ATP6V0A1 (BioGRID) [PMID 33961781]; ATR (BioGRID) [PMID 10608806]; BCAR1 (BioGRID) [PMID 33001583]; BLOC1S2 (IntAct/BioGRID) [PMID 32203420]; CACNA1C (IntAct) [PMID 19562802]; CAP2 (BioGRID) [PMID 22863883]; CAPZA1 (BioGRID) [PMID 35831314]; CAPZB (BioGRID) [PMID 35831314]; CCNJL (IntAct/BioGRID) [PMID 26186194, 28514442]; CD44 (BioGRID/HPRD) [PMID 12748184]; CDC5L (IntAct/BioGRID) [PMID 20467437]; CES2 (BioGRID) [PMID 33961781]; CHCHD2 (BioGRID) [PMID 32203420]; CLCC1 (IntAct/BioGRID) [PMID 32203420]; CLTC (BioGRID) [PMID 35831314]; CLUH (BioGRID) [PMID 35831314]; CNKSR1 (BIND/HPRD) [PMID 15753034].
ARHGEF1 interacts with CSNK1E (IntAct/BioGRID) [PMID 21900206]; CYFIP1 (BioGRID) [PMID 22863883]; DCUN1D1 (IntAct/BioGRID) [PMID 21145461]; DMAP1 (BioGRID) [PMID 33961781]; DNAJC9 (BioGRID) [PMID 32203420]; DNM2 (BioGRID) [PMID 35831314]; DOCK4 (IntAct/BioGRID) [PMID 32203420]; DOCK7 (BioGRID) [PMID 35831314]; DUSP16 (BioGRID) [PMID 33961781]; EEF1AKMT3 (BioGRID) [PMID 33961781]; EFTUD2 (BioGRID) [PMID 28515276]; EIF5A (IntAct) [PMID 19562802]; FBXW7 (BioGRID) [PMID 33658012]; FKBP15 (BioGRID) [PMID 35831314]; FN1 (IntAct/BioGRID) [PMID 19738201]; GAN (BioGRID) [PMID 26460568]; GNA12 (IntAct/BioGRID) [PMID 14634662, 20300064]; GNA13 (BIND/IntAct/BioGRID/HPRD) [PMID 9641916, 12016230, 12681510, 14634662, 15735747, 20300064]; GNAQ (BioGRID) [PMID 12016230]; GRIPAP1 (BioGRID) [PMID 35831314]; H3-4 (IntAct/BioGRID) [PMID 30021884]; HRAS (BioGRID) [PMID 12581858]; HSCB (IntAct/BioGRID) [PMID 28380382]; HSPA4L (BioGRID) [PMID 35831314]; HTRA1 (IntAct) [PMID 19562802].
ARHGEF1 interacts with INF2 (BioGRID) [PMID 33961781]; ITGB1 (IntAct) [PMID 19562802]; JUNB (BioGRID) [PMID 33961781]; KLC2 (BioGRID) [PMID 35831314]; KLHL34 (BioGRID) [PMID 33961781]; LIG1 (BioGRID) [PMID 35831314]; LMBR1L (BioGRID) [PMID 31073040]; LMNB2 (BioGRID) [PMID 32203420, 35831314]; LRIF1 (IntAct) [PMID 32203420]; LRRC59 (BioGRID) [PMID 32203420]; MCM3 (IntAct/BioGRID) [PMID 32203420]; MCM5 (BioGRID) [PMID 35831314]; MEPCE (BioGRID) [PMID 17643375]; MGA (BioGRID) [PMID 32203420]; MILR1 (BioGRID) [PMID 33961781]; MKI67 (IntAct/BioGRID) [PMID 26949251]; MND1 (BioGRID) [PMID 33961781]; MRPL4 (IntAct/BioGRID) [PMID 32203420]; MRPL46 (BioGRID) [PMID 35831314]; MRPS18C (BioGRID) [PMID 33961781]; MYC (BioGRID) [PMID 29467282]; NEDD4 (BioGRID) [PMID 35831314]; NHLRC2 (BioGRID) [PMID 30397336]; NME2 (BioGRID) [PMID 32203420]; NPAS1 (BioGRID) [PMID 33961781].
ARHGEF1 interacts with NR2C2 (BioGRID) [PMID 30463901]; NSUN5P1 (BioGRID) [PMID 33961781]; NT5C (BioGRID) [PMID 33961781]; NTRK1 (BioGRID) [PMID 25921289]; NUMA1 (IntAct/BioGRID) [PMID 23665171, 32203420]; NUSAP1 (BioGRID) [PMID 35831314]; OGA (BioGRID) [PMID 35831314]; OSBP (BioGRID) [PMID 35831314]; PARN (BioGRID) [PMID 35831314]; PDHA1 (BioGRID) [PMID 35831314]; PFN1 (BioGRID) [PMID 32203420]; PIK3CA (BioGRID) [PMID 12754211]; PINK1 (BioGRID) [PMID 33961781]; PIP5K1C (IntAct/BioGRID) [PMID 32203420]; PLEK (BioGRID) [PMID 33961781]; PLEKHA4 (BioGRID) [PMID 31091453]; PPARD (BioGRID) [PMID 33961781]; PPIB (BioGRID) [PMID 32203420]; PPP1R7 (BioGRID) [PMID 35831314]; PPP3CA (BioGRID) [PMID 35831314]; PRKCA (HPRD) [PMID 12754211]; PRKN (BioGRID) [PMID 35256949, 35509820]; PSG11 (BioGRID) [PMID 33961781]; PSMC3 (IntAct/BioGRID) [PMID 26186194, 28514442, 33961781]; PTS (IntAct/BioGRID) [PMID 32203420].
ARHGEF1 interacts with QPCTL (BioGRID) [PMID 32203420]; RAP1A (BioGRID) [PMID 12581858]; RFXANK (BioGRID) [PMID 33961781]; RHOA (IntAct/BioGRID) [PMID 12748184, 28514442, 31871319, 32203420, 33961781, 34591642]; RHOB (IntAct/BioGRID) [PMID 19637314, 31871319, 33961781, 34079125]; RHOC (IntAct/BioGRID) [PMID 28514442, 33961781]; RIF1 (BioGRID) [PMID 32203420]; RPN2 (BioGRID) [PMID 36168628]; RPS29 (BioGRID) [PMID 32203420]; SEPTIN6 (IntAct) [PMID 19562802]; SH3KBP1 (BioGRID) [PMID 15090612]; SLK (BioGRID) [PMID 26344197]; SMAD2 (BIND) [PMID 15761153]; SMURF1 (BIND) [PMID 15761153]; SMURF2 (BIND) [PMID 15761153]; SNAP25 (IntAct) [PMID 19562802]; SNW1 (IntAct/BioGRID) [PMID 20467437]; SQSTM1 (BioGRID) [PMID 33545068]; SREBF2 (IntAct/BioGRID) [PMID 20936779]; SURF6 (BioGRID) [PMID 32203420]; SVBP (IntAct) [PMID 19562802]; TACC3 (IntAct) [PMID 19562802]; TAF10 (BioGRID) [PMID 17643375]; TCF4 (IntAct/BioGRID) [PMID 25416956]; THBS3 (IntAct/BioGRID) [PMID 26186194, 28514442, 33961781].
ARHGEF1 interacts with TIPARP (BioGRID) [PMID 35439318]; TRIM67 (BioGRID) [PMID 36215168]; TUBB (BioGRID) [PMID 33961781]; TXNDC12 (IntAct/BioGRID) [PMID 32203420]; UBXN6 (BioGRID) [PMID 33961781]; USP48 (BioGRID) [PMID 35831314]; WASHC2A (BioGRID) [PMID 35831314]; WASHC4 (BioGRID) [PMID 35831314]; WBP11 (IntAct/BioGRID) [PMID 32203420]; WDR44 (BioGRID) [PMID 35831314]; WDR5B (BioGRID) [PMID 33961781]; XPO1 (BioGRID) [PMID 26673895]; YWHAG (IntAct/BioGRID) [PMID 36931259]; ZNRD2 (BioGRID) [PMID 33961781]; ZRANB1 (BioGRID) [PMID 35944360].
ARHGEF1 is in a complex with AP3B1 (CORUM) [PMID 23676666]; ARHGEF2 (CORUM) [PMID 23676666]; CAPZA1 (CORUM) [PMID 23676666]; CAPZB (CORUM) [PMID 23676666]; CLTC (CORUM) [PMID 23676666]; DNM2 (CORUM) [PMID 23676666]; DOCK7 (CORUM) [PMID 23676666]; FKBP15 (CORUM) [PMID 23676666]; GNA14 (CORUM) [PMID 15735747]; NEDD4 (CORUM) [PMID 23676666]; PI4K2A (CORUM) [PMID 23676666]; WASHC2A (CORUM) [PMID 23676666]; WASHC4 (CORUM) [PMID 23676666]; WASHC5 (CORUM) [PMID 23676666].